# GOBP_ORGANOPHOSPHATE_ESTER_TRANSPORT

Organism: Mus musculus
Source: MSigDB 2026.2.Mm, GO biological process

organophosphate ester transport

Members (186):
Abca1, Abca12, Abca3, Abca4, Abca7, Abcb1a, Abcb1b, Abcb4, Abcc1, Abcc4, Abcc5, Abcc6, Abcd1, Abcg1, Abcg8, Adcy10, Ank, Ano3, Ano4, Ano5, Ano6, Ano7, Ano9, Apoa1, Apoa2,
Apoa4, Apoa5, Apoc1, Apoc2, Apoc3, Apoe, Atg9a, Atg9b, Atp10a, Atp10b, Atp11a, Atp11b, Atp11c, Atp2a1, Atp8a1, Atp8a2, Atp8b1, Atp8b2, Atp8b3, Atp8b4, Atp8b5, Atp9a, Atp9b, Bltp1, Calhm1,
Calhm2, Calhm3, Calhm6, Cd47, Clptm1l, Cptp, Dbi, Epg5, Esyt1, Etnppl, Fasl, G6pc1, G6pc3, Gja1, Gjb1, Gltp, Gltpd2, Kcnn4, Ldlr, Lrrc8a, Lrrc8b, Lrrc8c, Lrrc8e, Mfsd2a, Mttp,
Nme4, Osbp, Osbpl10, Osbpl11, Osbpl2, Osbpl5, Osbpl6, Osbpl8, Osbpl9, P2rx7, Panx1, Pctp, Pitpna, Pitpnb, Pitpnc1, Pitpnm1, Pitpnm2, Pitpnm3, Pla2g10, Plekha8, Plscr1, Plscr1l1, Plscr2, Plscr3, Plscr4,
Plscr5, Pltp, Prap1, Prelid1, Prelid2, Prelid3a, Prelid3b, Rpl36, Scarb1, Scarb2, Scp2, Serinc2, Serinc3, Serinc5, Shoc2, Slc17a9, Slc19a1, Slc25a16, Slc25a17, Slc25a19, Slc25a23, Slc25a24, Slc25a25, Slc25a31, Slc25a32,
Slc25a33, Slc25a35, Slc25a36, Slc25a4, Slc25a41, Slc25a42, Slc25a47, Slc25a5, Slc25a51, Slc25a53, Slc25a54, Slc33a1, Slc35a1, Slc35a2, Slc35a3, Slc35a4, Slc35a5, Slc35b1, Slc35b2, Slc35b3, Slc35b4, Slc35c1, Slc35c2, Slc35d1, Slc35d2,
Slc35d3, Slc35e3, Slc35g3, Slc37a1, Slc37a2, Slc37a4, Slc44a4, Slc46a2, Slc4a1, Slc66a2, Spns1, Stard7, Stxbp1, Syt1, Tmem241, Tmem30a, Tmem30b, Tmem30c, Tmem41b, Tmem63b, Tnfaip8l3, Triap1, Trpc5, Vapa, Vapb,
Vat1, Vdac2, Vmp1, Vps13a, Vps13c, Xkr4, Xkr6, Xkr7, Xkr8, Xkr9, Xrcc4

Exact source: GO:0015748
